microRNA set: regulation of smooth muscle cell apoptotic process
Species: Homo sapiens
Database: miEAA, miRPathDB GO Biological process mature

microRNAs (20):
hsa-let-7c-5p, hsa-miR-10a-3p, hsa-miR-125a-5p, hsa-miR-126-3p, hsa-miR-133b, hsa-miR-138-5p, hsa-miR-140-5p, hsa-miR-155-5p, hsa-miR-199a-3p, hsa-miR-199a-5p, hsa-miR-200a-3p, hsa-miR-202-3p, hsa-miR-21-5p, hsa-miR-27a-3p, hsa-miR-29b-3p, hsa-miR-449a, hsa-miR-490-5p, hsa-miR-524-5p, hsa-miR-590-5p, hsa-miR-92a-3p
